Set: Enterovirus C protein 3CD
Species: Homo sapiens
Database: Enrichr library Virus-Host PPI P-HIPSTer 2020
Set type: human proteins that interact, or are predicted to interact, with a virus or viral protein
Resource: http://phipster.org/

Genes (25):
BAG3, BRCA1, CD8A, CDK2, CUL1, EGFR, EP300, GRB2, GSK3B, HDAC1, ICAM1, NPM1, PVR, SFN, SQSTM1, STAT1, STAT3, TP53, TRIB3, TRIM28, YWHAB, YWHAG, YWHAH, YWHAQ, YWHAZ
